Set: hypophosphatasia
Species: Homo sapiens
Database: Harmonizome dataset DISEASES Text-mining Gene-Disease Association Evidence Scores
Description: OMIM mapping confirmed by DO. [SN]. (Human Disease Ontology, DOID_14213)
Set type: disease
Association: gene-disease associations from automated text-mining of biomedical literature
Measurement: association by text-mining

Genes (43):
- ALPL (alkaline phosphatase, biomineralization associated)
- SPTA1 (spectrin alpha, erythrocytic 1)
- ALPP (alkaline phosphatase, placental)
- ALPG (alkaline phosphatase, germ cell)
- ENPP1 (ectonucleotide pyrophosphatase/phosphodiesterase 1)
- KHDRBS3 (KH RNA binding domain containing, signal transduction associated 3)
- ALPI (alkaline phosphatase, intestinal)
- ANKH (ANKH inorganic pyrophosphate transport regulator)
- ENGASE (endo-beta-N-acetylglucosaminidase)
- PNPO (pyridoxamine 5'-phosphate oxidase)
- DSPP (dentin sialophosphoprotein)
- PTH (parathyroid hormone)
- PIGV (phosphatidylinositol glycan anchor biosynthesis class V)
- PIGT (phosphatidylinositol glycan anchor biosynthesis class T)
- AMELX (amelogenin X-linked)
- TUFT1 (tuftelin 1)
- MEPE (matrix extracellular phosphoglycoprotein)
- SPP1 (secreted phosphoprotein 1)
- PHEX (phosphate regulating endopeptidase X-linked)
- DSC3 (desmocollin 3)
- ENAM (enamelin)
- EDARADD (EDAR associated via death domain)
- RUNX2 (RUNX family transcription factor 2)
- ALDH7A1 (aldehyde dehydrogenase 7 family member A1)
- BGLAP (bone gamma-carboxyglutamate protein)
- AMELY (amelogenin Y-linked)
- DLX3 (distal-less homeobox 3)
- MSX1 (msh homeobox 1)
- PPA1 (inorganic pyrophosphatase 1)
- COL1A1 (collagen type I alpha 1 chain)
- MMP20 (matrix metallopeptidase 20)
- HES4 (hes family bHLH transcription factor 4)
- MYBPC1 (myosin binding protein C1)
- COL1A2 (collagen type I alpha 2 chain)
- SMAD5 (SMAD family member 5)
- FGF23 (fibroblast growth factor 23)
- CALCA (calcitonin related polypeptide alpha)
- PAX9 (paired box 9)
- BMP2K (BMP2 inducible kinase)
- KLK4 (kallikrein related peptidase 4)
- LPP (LIM domain containing preferred translocation partner in lipoma)
- WNT10A (Wnt family member 10A)
- MNX1 (motor neuron and pancreas homeobox 1)
